Organism: Homo sapiens
Source: ChEA3 tissue library, lymphatic
Content: genes co-expressed with the factor in samples of this tissue

Co-expressed genes (300):
ERCC6, UTS2B, RP11-287D1.3, AUTS2, PIP5KL1, MYO3A, RP11-404F10.6, CYP2D8P, GON4L, DLX4, KCNH1, CDK5RAP2, WDR88, ZDBF2, TCF20, REPS1, RP11-529F4.1, ADCYAP1, TSSK3, AC021106.1, AMIGO1, MSH4, CCDC187, BEST2, TRIM67,
CHRNA6, RP1-179P9.3, ZNF263, RPH3A, INSM1, ELAVL3, RP13-492C18.2, FZD3, RP13-638C3.6, TSC1, CELSR2, GVQW1, TENM4, HNRNPA1P15, ZNF667, RP11-234A1.1, POU5F1P4, RFX3, ASIC4, PHB1P5, CDK5R2, DUX4L32, RPS3AP34, ASB11, MROH8,
LRRC10, RP11-20I20.1, BARHL1, VTI1BP4, SEZ6L, SHISAL2B, RP11-65E22.2, RP11-666O2.4, HMGN2P3, CEACAMP10, CNNM4, CELF3, ESRRG, CCER2, RP11-249L21.4, PCNPP5, PSAPL1, AC092568.1, POLR3DP1, MC2R, POU1F1, CNPY1, USH1G, ADAM24P, ADAM11,
TFAP2B, ACTL6B, AC009948.7, TCP10L3, CICP9, KCND2, KCTD9P3, CEACAMP11, RP11-568G20.2, CBLL2, ATOH1, NEUROD4, SHC1P1, MTND3P22, SOX1, C2orf69P3, MTCO1P21, SALL3, BRAFP1, MTND5P8, MTCO3P43, DYNLL1P1, PDIA2, CTC-575C13.4, RP11-321E2.9,
AKIRIN1P1, GRXCR1, REXO1L6P, AL357140.1, RP11-311D14.1, CHCHD2P6, USH2A, CUL4AP1, SAGE2P, RP11-272P10.3, YPEL5P3, RP11-447H19.2, AL356806.3, UNCX, RP11-321E2.8, GRID2IP, VN1R69P, SPMAP2, FAM166AP2, SOD2P1, SLC31A1P1, ATP8A2, MTND1P35, UBE2V1P11, CRIPTOP2,
CRHR2, AP000361.2, RP3-481A17.1, SNRPD2P1, RP11-321E2.7, LUZP4, KHDC4, ZNF479, BNIPL, RP11-551G24.3, OR4C13, RP1-4G17.5, PSG6, ZNF859P, OR4D9, RP11-211A18.2, FAM90A17, AC136352.2, RAC1P4, KCNJ18, SLITRK1, RP11-656G20.1, AC004022.8, C18orf63, RP5-837M10.1,
SGO1P1, RP1-136J15.5, OR7C1, SSXP10, RBFOX1, AK4P6, CNNM1, RP11-560B16.5, EZH2P1, RP11-552O4.2, HMGB1P46, RAX, CLK2P1, OSBPL9P2, PAICSP4, RPL18AP15, POU4F2, HEPACAM2, GAPDHP24, RP11-713C19.2, ELOA3BP, AC104057.1, XPOTP1, IRX2, ATP1B1P1,
TMEM25, SINHCAFP2, FDPSP2, AC104131.1, POU3F2, RP1-203P18.1, RP4-792G4.3, CHEK2P2, TP53TG5, NHLH1, HNRNPH1P3, RCOR2, CTC-441N14.4, RP11-25J3.2, PCDH8, PTTG3P, PBOV1, PKIB, EIF4BP2, AC016734.2, ZMAT4, YWHAEP5, SLC13A1, SKA2P1, FBXL16,
RP6-159A1.2, AC005477.1, PSG1, PSG9, KCNMB3P1, TTLL8, RP11-697H10.1, PANX3, ZNF599, RP11-160C18.2, BCRP7, FEM1A, MTATP6P26, DNAJB3P, KRT18P20, RP11-301G23.1, ISL1, KIRREL2, SSX9P, SLC47A2, RP4-614C10.1, RP11-79L9.2, SPATA46, ZIM2, LDHAL6FP,
RPS3AP39, NUP155, SPATA2P1, ARHGEF34P, MSI1, LRP8, KLHL10, APOBEC2, YBX1P1, HMGB1P11, TPI1P1, NEXMIF, LRTM2, YWHAZP4, THAP12P1, CD164L2, ZNF536, HNRNPCP6, SRPK3, KIF5C, ZNF587, AHCYP4, KCNQ2, MYO15A, RP1-99E18.2,
LMOD2, PCDHB18P, NACA2, ZNF431, ELAVL4, PCLO, DPP10, ARHGEF7, KRT36, RP11-1319K7.1, RP11-195E2.2, ACRV1, CYCSP48, TAC3, RP11-101E3.5, NPM1P35, SYT8, HOOK1, RP11-886H22.1, PRDX1P1, RP11-486B10.4, TRIM60P19, IGSF11, SPDYE7P, CFAP61,
C12orf56, CHST9, RP11-762H8.2, RP11-475E11.9, CLEC18C, SMIM18, CTD-2206N4.4, SEMA3E, PSMA6P1, RP11-240E2.2, ATP2B3, IGFBPL1, RPL7P11, GRM8, SERINC4, DPY19L2P1, RRM2P3, CNKSR2, SLC8A2, TMEM253, DPPA4, BCO1, SCML2, CNTNAP5, AQP4

Transcription factor: ZBTB5 (zinc finger and BTB domain containing 5)
